proton-transporting ATPase activity, rotational mechanism
Mus musculus, Gene Ontology annotations

Enables the transfer of protons from one side of a membrane to the other by a rotational mechanism according to the reaction: ATP + H2O + 4 H+(in) => ADP + phosphate + 5 H+(out).

Identifier: GO:0046961
Synonyms: hydrogen ion transporting ATPase activity, rotational mechanism
Parent terms: is a proton transmembrane transporter activity; is a ATPase-coupled monoatomic cation transmembrane transporter activity; is a ATPase activity, coupled to transmembrane movement of ions, rotational mechanism
Aspect: molecular function
Evidence codes: IBA biological aspect of ancestor; IDA direct assay; IEA electronic annotation; IGI genetic interaction; IMP mutant phenotype; ISO sequence orthology

Genes annotated directly (12):
- Atp5f1b (ATP synthase F1 subunit beta): enables, IEA; ISO
- Atp6v0d1 (ATPase, H+ transporting, lysosomal V0 subunit D1): contributes to, IDA PMID:12527205; IBA | enables, IEA
- Atp6v0e (ATPase, H+ transporting, lysosomal V0 subunit E): contributes to, IBA | enables, IEA; ISO
- Atp6v0e2 (ATPase, H+ transporting, lysosomal V0 subunit E2): contributes to, IBA | enables, IEA; ISO
- Atp6v1a (ATPase, H+ transporting, lysosomal V1 subunit A): contributes to, IMP PMID:23863464; IBA | enables, IMP PMID:23863464; IEA
- Atp6v1c1 (ATPase, H+ transporting, lysosomal V1 subunit C1): enables, IDA PMID:12527205; IEA; IBA
- Atp6v1c2 (ATPase, H+ transporting, lysosomal V1 subunit C2): enables, IDA PMID:12527205; IEA; IBA
- Atp6v1e1 (ATPase, H+ transporting, lysosomal V1 subunit E1): enables, IGI with SGD:S000005859 PMID:11872743; IEA; IBA
- Atp6v1e2 (ATPase, H+ transporting, lysosomal V1 subunit E2): enables, IGI with SGD:S000005859 PMID:11872743; IEA; IBA
- Atp6v1g1 (ATPase, H+ transporting, lysosomal V1 subunit G1): enables, IDA PMID:12527205; IEA
- Atp6v1g2 (ATPase, H+ transporting, lysosomal V1 subunit G2): enables, IDA PMID:12527205; IEA
- Atp6v1g3 (ATPase, H+ transporting, lysosomal V1 subunit G3): enables, IDA PMID:12527205; IEA

Genes annotated directly: enables, IEA (7):
- Atp6v0b (ATPase, H+ transporting, lysosomal V0 subunit B)
- Atp6v0c (ATPase, H+ transporting, lysosomal V0 subunit C)
- Atp6v1f (ATPase, H+ transporting, lysosomal V1 subunit F)
- Atp6v1h (ATPase, H+ transporting, lysosomal V1 subunit H)
- Atp6v1b2 (ATPase, H+ transporting, lysosomal V1 subunit B2)
- Tcirg1 (T cell, immune regulator 1, ATPase, H+ transporting, lysosomal V0 protein A3)
- Atp6v1b1 (ATPase, H+ transporting, lysosomal V1 subunit B1)

Genes annotated directly: contributes to, IBA | enables, IEA (5):
- Atp6v0a1 (ATPase, H+ transporting, lysosomal V0 subunit A1)
- Atp6v0a2 (ATPase, H+ transporting, lysosomal V0 subunit A2)
- Atp6v0a4 (ATPase, H+ transporting, lysosomal V0 subunit A4)
- Atp6v0d2 (ATPase, H+ transporting, lysosomal V0 subunit D2)
- Atp6v1d (ATPase, H+ transporting, lysosomal V1 subunit D)
